RNA polymerase II CTD heptapeptide repeat S7 phosphatase activity
Mus musculus, Gene Ontology annotations

Catalysis of the reaction: RNA polymerase II large subunit CTD heptapeptide repeat--phospho-L-serine (consensus YSPTSPS)(position 7) + H2O = RNA polymerase II large subunit + phosphate.

Identifier: GO:0180008
Synonyms: RNA polymerase II C-terminal domain S7 phosphatase activity
Parent terms: is a RNA polymerase II CTD heptapeptide repeat phosphatase activity
Aspect: molecular function
Evidence codes: IEA electronic annotation; ISO sequence orthology; ISS sequence or structural similarity

Genes annotated directly (1):
- Ppp2ca (protein phosphatase 2 (formerly 2A), catalytic subunit, alpha isoform): enables, ISS; IEA; ISO
